RXRA (retinoid X receptor alpha)
Homo sapiens, TFLink, small-scale evidence

Targets (33):
- IL2RA (interleukin 2 receptor subunit alpha): inferred by curator [TRRUST]; PMID 29087512, 12149223
- IL2RG (interleukin 2 receptor subunit gamma): chromatin immunoprecipitation assay, inferred by curator [GTRD, TRRUST]; PMID 27924024, 29087512, 12149223
- ABCB11 (ATP binding cassette subfamily B member 11): chromatin immunoprecipitation assay, electrophoretic mobility shift assay, inferred by curator [GTRD, HTRI, TRRUST]; PMID 22900683, 29087512, 27924024, 11387316
- SERPINC1 (serpin family C member 1): chromatin immunoprecipitation assay, inferred by curator [GTRD, ReMap, TRRUST]; PMID 29087512, 29126285, 27924024, 8910619
- CGB3;CGB5;CGB8: inferred by curator [TRRUST]; PMID 29087512, 11564716
- GNRH2 (gonadotropin releasing hormone 2): chromatin immunoprecipitation assay, inferred by curator [GTRD, TRRUST]; PMID 17451432, 29087512, 27924024
- IL2RB (interleukin 2 receptor subunit beta): chromatin immunoprecipitation assay, inferred by curator [GTRD, TRRUST]; PMID 27924024, 29087512, 12149223
- CGB7 (chorionic gonadotropin subunit beta 7): inferred by curator [TRRUST]; PMID 29087512, 11564716
- IL12B (interleukin 12B): chromatin immunoprecipitation assay, inferred by curator [GTRD, IntAct_via_DoRothEA]; PMID 27924024, 24234451, 21310195
- CYP7A1 (cytochrome P450 family 7 subfamily A member 1): chromatin immunoprecipitation assay, electrophoretic mobility shift assay, inferred by curator [GTRD, HTRI, KEGG_via_DoRothEA, ReMap, TRRUST]; PMID 29126285, 19106115, 27899662, 27924024, 29087512, 22900683
- RELB (RELB proto-oncogene, NF-kB subunit): inferred by curator [FANTOM4_via_DoRothEA]; PMID 20211142, 14507914
- NOL7 (nucleolar protein 7): chromatin immunoprecipitation assay, inferred by curator [GTRD, HTRI, ReMap, TRRUST]; PMID 29126285, 27924024, 20206243, 29087512, 22900683
- HSD17B2 (hydroxysteroid 17-beta dehydrogenase 2): chromatin immunoprecipitation assay, electrophoretic mobility shift assay, inferred by curator [GTRD, HTRI, TRRUST]; PMID 18270252, 27924024, 29087512, 17538076, 22900683
- THBD (thrombomodulin): chromatin immunoprecipitation assay, inferred by curator [GTRD, TRRUST]; PMID 11036068, 29087512, 27924024
- FABP2 (fatty acid binding protein 2): electrophoretic mobility shift assay, inferred by curator [HTRI]; PMID 17396233, 22900683
- CPT1B (carnitine palmitoyltransferase 1B): chromatin immunoprecipitation assay, inferred by curator [GTRD, KEGG_via_DoRothEA, ReMap, TRRUST]; PMID 29126285, 27899662, 27924024, 15356291, 29087512
- ABCA1 (ATP binding cassette subfamily A member 1): chromatin immunoprecipitation assay, inferred by curator [GTRD, ReMap, TRRUST]; PMID 14764426, 29087512, 29126285, 27924024
- COL1A1 (collagen type I alpha 1 chain): chromatin immunoprecipitation assay, inferred by curator [GTRD, IntAct_via_DoRothEA]; PMID 27924024, 24234451, 23413886
- EPHX1 (epoxide hydrolase 1): chromatin immunoprecipitation assay, inferred by curator [GTRD, IntAct_via_DoRothEA]; PMID 24234451, 27924024, 23714182
- RARB (retinoic acid receptor beta): chromatin immunoprecipitation assay, inferred by curator [GTRD, IntAct_via_DoRothEA, ReMap]; PMID 24234451, 29126285, 27924024, 20159610
- CYP3A4 (cytochrome P450 family 3 subfamily A member 4): chromatin immunoprecipitation assay, electrophoretic mobility shift assay, inferred by curator [GTRD, HTRI, TRRUST]; PMID 16608838, 18400206, 19712670, 27924024, 29087512, 22900683
- CXCR5 (C-X-C motif chemokine receptor 5): chromatin immunoprecipitation assay, electrophoretic mobility shift assay, inferred by curator [GTRD, HTRI, TRRUST]; PMID 29087512, 22900683, 14993281, 27924024
- ABCC3 (ATP binding cassette subfamily C member 3): chromatin immunoprecipitation assay, inferred by curator [GTRD, ReMap, TRRUST]; PMID 29087512, 29126285, 27924024, 17272513
- FTL (ferritin light chain): chromatin immunoprecipitation assay, inferred by curator [GTRD, IntAct_via_DoRothEA, ReMap]; PMID 24234451, 29126285, 27924024, 20159610
- HCK (HCK proto-oncogene, Src family tyrosine kinase): chromatin immunoprecipitation assay, inferred by curator [GTRD, IntAct_via_DoRothEA]; PMID 24234451, 27924024, 20159610
- HNF4A (hepatocyte nuclear factor 4 alpha): chromatin immunoprecipitation assay, inferred by curator [GTRD, ReMap, TRRUST]; PMID 11027556, 29087512, 29126285, 27924024
- PLD1 (phospholipase D1): chromatin immunoprecipitation assay, inferred by curator [GTRD, HTRI, IntAct_via_DoRothEA, ReMap, TRRUST]; PMID 29126285, 24234451, 17433303, 27924024, 29087512, 22900683
- NR1H3 (nuclear receptor subfamily 1 group H member 3): chromatin immunoprecipitation assay, inferred by curator [FANTOM4_via_DoRothEA, GTRD, KEGG_via_DoRothEA]; PMID 27924024, 27899662, 11546778, 20211142
- CYP1A1 (cytochrome P450 family 1 subfamily A member 1): chromatin immunoprecipitation assay, electrophoretic mobility shift assay, inferred by curator [GTRD, HTRI, ReMap]; PMID 15521013, 27924024, 29126285, 22900683
- TLR10 (toll like receptor 10): inferred by curator [TRRUST]; PMID 24373795, 29087512
- RXRA (retinoid X receptor alpha): chromatin immunoprecipitation assay, electrophoretic mobility shift assay [GTRD, HTRI]; PMID 11036068, 27924024, 22900683
- SREBF1 (sterol regulatory element binding transcription factor 1): chromatin immunoprecipitation assay, inferred by curator [GTRD, KEGG_via_DoRothEA, ReMap, TFactS_via_DoRothea]; PMID 29126285, 11287605, 27899662, 22761861, 17531980, 27924024 and 2 more
- HNF1A (HNF1 homeobox A): chromatin immunoprecipitation assay, electrophoretic mobility shift assay, inferred by curator [GTRD, HTRI, ReMap, TRRUST]; PMID 29126285, 27924024, 11027556, 29087512, 22900683
